Organism: Homo sapiens
Source: Enrichr library ARCHS4 IDG Coexp
Set type: genes whose expression correlates most with the named gene across public RNA-seq samples
Resource: http://amp.pharm.mssm.edu/archs4

Genes (299):
AASDHPPT AC136352.3 ACVRL1 ADD3 ADGRL4 AFAP1L1 AGAP2 AGFG1 AHR AK5 AKAP11 ANK2 ANO3 APBB1 APC ARAP2 ARHGAP29 ARMCX3 ARPP19 ATF2 ATG2B ATM ATP11B ATP2B1 ATP8A1
BACH1 BBS2 BCL6B BIRC6 BLTP1 BMPR2 BRAF BRWD1 BTBD1 BTBD10 C11orf87 CADM2 CALCRL CALM1 CAMK4 CAND1 CCDC50 CD93 CDC42SE2 CDC50A CDH5 CELF2 CEP170 CHN1 CLEC14A
CLK4 CLTC CLVS2 CORO1C CPEB2 CREG2 CSGALNACT1 CTNNB1 CUL3 CYLD CYRIA DCK DDX3X DDX5 DDX6 DENND4A DENND5A DGKH DIP2B DIPK2B DKK3 DLGAP1 DLL4 DMXL1 DMXL2
DNAAF9 DNAJC6 DOCK10 DOCK2 DOCK4 DOCK9 DST DYRK1A EIF4G2 ELK3 ENC1 EPS15 ERBIN ESM1 EXOC5 FAM13C FEM1C FLT1 FMNL2 FNDC3B FRMPD4 FRYL G3BP2 GABRA1 GABRA4
GABRG1 GABRG2 GLULP5 GNA13 GNAI1 GNG2 GRIA1 GRIA2 GRM5 HECW2 HELZ HERC1 HHIP HIVEP2 HPCAL4 HSDL1 IDS IL6ST INSYN2B ITGA5 ITGAV ITSN2 JAK1 JAM3 KCNA1
KCNA2 KCNC2 KCNH1 KCTD16 KDR KIF1B KRABD5 LANCL1 LATS2 LDAH LILRA4 LNPEP MACF1 MAP1A MAP2 MAP4K4 MAP4K5 MAPK1 MAPK8 MARCHF7 MBNL1 MCTP1 MDFIC MGAT4A MMRN1
MMRN2 MORC3 MRFAP1L1 MTURN MYCBP2 MYO5A NAPB NCS1 NDFIP1 NRP1 OGFRL1 ONECUT1 OSBPL8 PAFAH1B1 PAK2 PCM1 PCNX1 PDE4B PECAM1 PHF20L1 PICALM PIK3CA PIK3R1 PJA2 PLPPR4
PNMA1 POLI PPP1R12A PPP1R2B PPP3CA PPP3R1 PPP4R3A PREPL PRKACB PRKAR1A PRKCB PRNP PSD3 PTER PTPRB QKI RAB30 RAB6A RAB6D RAB8B RABEP1 RAD17 RALB RALGAPA1 RAP2A
RAPGEF2 RAPGEF5 RASA1 RASSF2 RB1CC1 RELCH RGS7BP RICTOR RND3 RNF11 RNF169 RNF19A RORA RP11-1O7.1 RP11-248C1.3 RP11-335E14.1 RP11-420K10.1 RP11-56M3.1 RTN3 RUNX2 SACS SCN2A SECISBP2L SERINC1 SETX
SH3BP5 SHOC2 SIK3 SIPA1L1 SLC12A6 SLC1A2 SLC22A15 SLC30A9 SLC71A1 SLC9A6 SLK SLMAP SMCHD1 SMG1 SMG1P2 SMIM43 SMURF2 SNAP25 SNRK SP3 SPAST SPOCK1 SPTAN1 SPTBN1 SSH2
STAMBPL1 STRN SV2B SYN2 SYNE1 SYNJ1 SYNPR SYT1 SYT11 TACC1 TAOK1 TBC1D9 TET2 TGFBR2 TIA1 TIE1 TMOD2 TNPO1 TRANK1 TRAPPC10 TRIM13 TRIM2 TRIM22 TRIO TRIP12
TUBB2A TWF1P1 UBE3A UBQLN1 UHMK1 USP12 USP34 USP47 VCPIP1 VPS13C VPS13D WASHC4 WDFY3 WDR26 WDR47 XRN1 YES1P1 ZBTB35 ZDHHC17 ZDHHC21 ZNF33B ZNF365 ZNF736 ZNF84

Gene set: CDK17 IDG kinase ARCHS4 coexpression
